voltage-gated sodium channel complex
Gallus gallus, Gene Ontology annotations

A sodium channel in a cell membrane whose opening is governed by the membrane potential.

Identifier: GO:0001518
Synonyms: voltage gated sodium channel complex; voltage-dependent sodium channel complex; voltage-sensitive sodium channel complex
Parent terms: is a sodium channel complex; is a plasma membrane protein complex
Aspect: cellular component
Evidence codes: IBA biological aspect of ancestor; IEA electronic annotation

Genes annotated directly (2):
- SCN4B (sodium voltage-gated channel beta subunit 4): part of, IBA; IEA
- A0A8V1A1B4: part of, IBA; IEA

Genes annotated directly: part of, IBA (4):
CACNA1F, CACNA1S, CACNA1B, CACNA1G

Genes annotated directly: part of, IEA (5):
SCN2A, NALCN, SCN3B, A0A8V0YXB0, SCN1B

Genes annotated directly: part of, IEA; IBA (8):
SCN9A, SCN4A, SCN11A, SCN5A, SCN3A, SCN1A, SCN8A, LOC395944
